chloride channel complex
Danio rerio, Gene Ontology annotations

An ion channel complex through which chloride ions pass.

Identifier: GO:0034707
Parent terms: is a monoatomic ion channel complex
Aspect: cellular component
Evidence codes: IEA electronic annotation

Genes annotated directly (3):
- ttyh2 (tweety family member 2): part of, IEA
- ttyh1 (tweety family member 1): part of, IEA
- ttyh3a (tweety family member 3a): part of, IEA
